Organism: Rattus norvegicus
Source: miEAA, Cellular miRNAome Highly expressed mature

microRNAs (8):
- rno-miR-99b-5p
- rno-miR-21-5p
- rno-miR-148a-3p
- rno-miR-1b
- rno-miR-100-5p
- rno-miR-30d-5p
- rno-miR-125b-5p
- rno-miR-143-3p

microRNA set: Highly expressed in Cardiac progenitor derived
